Organism: Caenorhabditis elegans
Source: WormBase phenotype annotations

Genes whose perturbation gives this phenotype (54):
- rsa-1 (Serine/threonine-protein phosphatase 2A regulatory subunit rsa-1): (RNAi) WBPaper00005599; (RNAi) WBPaper00038214
- ran-1 (GTP-binding nuclear protein ran-1): (RNAi) WBPaper00005599
- lin-5 (Spindle apparatus protein lin-5): (RNAi) WBPaper00005599; (RNAi) WBPaper00005878
- smc-4 (Structural maintenance of chromosomes protein 4): (RNAi) WBPaper00005599
- syf-1 (Pre-mRNA-splicing factor SYF1): (RNAi) WBPaper00005599
- car-1 (Protein LSM14 homolog car-1): (allele) WBPaper00026922; (RNAi) WBPaper00026922
- rga-3 (Rho-GAP domain-containing protein): (RNAi) WBPaper00005599
- spd-2 (Spindle-defective protein 2): (RNAi) WBPaper00005599
- K07C11.11 (ncRNA): (RNAi) WBPaper00005599
- zyg-11 (Early embryogenesis protein zyg-11): (RNAi) WBPaper00005599
- pcn-1 (Proliferating cell nuclear antigen): (RNAi) WBPaper00005599
- npp-9 (Nuclear Pore complex Protein): (RNAi) WBPaper00005599
- ZK1127.5 (putative RNA 3'-terminal phosphate cyclase-like protein): (RNAi) WBPaper00005599
- puf-6 (Pumilio domain-containing protein 6): (RNAi) WBPaper00029045
- bir-1 (Chromosomal passenger complex protein bir-1): (RNAi) WBPaper00004303
- vrk-1 (Serine/threonine-protein kinase VRK1): (RNAi) WBPaper00005599
- rfl-1 (NEDD8-activating enzyme E1 catalytic subunit): (allele) WBPaper00033469
- puf-3 (PUM-HD domain-containing protein): (RNAi) WBPaper00005599
- cyk-4 (Rac GTPase-activating protein 1): (RNAi) WBPaper00005599
- sds-22 (Protein phosphatase 1 regulatory subunit SDS22 homolog): (RNAi) WBPaper00005599
- gpr-2 (G-protein regulator 2): (RNAi) WBPaper00005878
- pygl-1 (Alpha-1,4 glucan phosphorylase): (RNAi) WBPaper00005599
- puf-5 (Pumilio domain-containing protein 5): (RNAi) WBPaper00029045
- gpr-1 (G-protein regulator 1): (RNAi) WBPaper00005878
- taf-5 (Transcription initiation factor TFIID subunit 5): (RNAi) WBPaper00005599
- cyp-31A2 (CYtochrome P450 family): (RNAi) WBPaper00005599
- sep-1 (Separin homolog sep-1): (RNAi) WBPaper00040142
- cgh-1 (ATP-dependent RNA helicase cgh-1): (RNAi) WBPaper00026922
- eftu-2 (Tr-type G domain-containing protein): (RNAi) WBPaper00005599
- mbk-2 (Dual specificity tyrosine-phosphorylation-regulated kinase mbk-2): (RNAi) WBPaper00005599
- cpsf-2 (putative cleavage and polyadenylation specificity factor subunit 2): (RNAi) WBPaper00005599
- cyb-3 (G2/mitotic-specific cyclin-B3): (RNAi) WBPaper00005599
- puf-7 (Pumilio domain-containing protein 7): (RNAi) WBPaper00029045
- ptr-2 (SSD domain-containing protein): (RNAi) WBPaper00005599
- air-2 (Aurora/IPL1-related protein kinase 2): (RNAi) WBPaper00004303
- mix-1 (Mitotic chromosome and X-chromosome-associated protein mix-1): (RNAi) WBPaper00005599
- gfat-2 (glutamine--fructose-6-phosphate transaminase (isomerizing)): (RNAi) WBPaper00005599
- rnr-2 (Ribonucleoside-diphosphate reductase small chain): (RNAi) WBPaper00005599
- cks-1 (Cyclin-dependent kinases regulatory subunit): (RNAi) WBPaper00004803
- dhc-1 (Dynein heavy chain, cytoplasmic): (allele) WBPaper00030897
- mcm-6 (DNA replication licensing factor mcm-6): (RNAi) WBPaper00005599
- knl-3 (Kinetochore NuLl): (RNAi) WBPaper00005599
- tbg-1 (Tubulin gamma chain): (RNAi) WBPaper00005599
- C17G10.13 (THAP-type domain-containing protein): (RNAi) WBPaper00005453
- cdc-14 (Tyrosine-protein phosphatase cdc-14): (RNAi) WBPaper00005453
- ruvb-2 (RuvB-like 2): (RNAi) WBPaper00005599
- dut-1 (dUTP diphosphatase): (RNAi) WBPaper00005599
- him-10 (Kinetochore protein Nuf2 homolog): (RNAi) WBPaper00005599
- air-1 (Aurora kinase): (RNAi) WBPaper00005599
- zen-4 (Kinesin-like protein): (allele) WBPaper00040811; (RNAi) WBPaper00038375
- spd-5 (Spindle-defective protein 5): (RNAi) WBPaper00005599
- T10B5.3 (Small-subunit processome Utp12 domain-containing protein;Utp12 domain-containing protein): (RNAi) WBPaper00005599
- rfc-4 (Replication factor C subunit 4): (RNAi) WBPaper00005599
- rack-1 (Small ribosomal subunit protein RACK1): (RNAi) WBPaper00024200; (RNAi) WBPaper00034709

Phenotype: cytokinesis fails early emb
Cells of the embryo attempt to divide but fail to form two daughter cells.
Identifier: WBPhenotype:0001130
Parent terms: is a cytokinesis defective early emb; is a cytokinesis failure
